Organism: Homo sapiens
Source: DSigDB
Evidence: ChEMBL activity

Targets (2):
- EGFR (epidermal growth factor receptor)
- ERBB2 (erb-b2 receptor tyrosine kinase 2)

Compound: BMS-599626
